Organism: Macaca mulatta
Source: Gene Ontology annotations
Aspect: biological process
Evidence codes: IEA electronic annotation

Genes annotated directly (1):
- JAK1 (Janus kinase 1): involved in, IEA

Further genes annotated to more specific terms (7):
- IL2RG (interleukin 2 receptor subunit gamma)
- IL7 (interleukin 7)
- IL7R (interleukin 7 receptor)
- JAK3 (Janus kinase 3)
- LOC114669853
- STAT1 (signal transducer and activator of transcription 1)
- STAT5A (signal transducer and activator of transcription 5A)

GO term: cellular response to interleukin-7
Any process that results in a change in state or activity of a cell (in terms of movement, secretion, enzyme production, gene expression, etc.) as a result of an interleukin-7 stimulus.
Identifier: GO:0098761
Synonyms: cellular response to IL-7
Parent terms: is a cellular response to cytokine stimulus; is a response to interleukin-7
Child terms with annotated genes: interleukin-7-mediated signaling pathway (7)
